Inflammatory Polyarthritis
Homo sapiens, Harmonizome dataset DisGeNET Gene-Disease Associations

Link: https://www.disgenet.org/browser/0/1/0/C1692871
Set type: disease
Association: gene-disease associations curated from genetic association studies
Measurement: genetic association by data aggregation from genome-wide association and other genetic association studies

Genes (13):
- TNFAIP3 (TNF alpha induced protein 3)
- MIF (macrophage migration inhibitory factor)
- CCL21 (C-C motif chemokine ligand 21)
- FOXO3 (forkhead box O3)
- PADI4 (peptidyl arginine deiminase 4)
- RBM45 (RNA binding motif protein 45)
- CRYGD (crystallin gamma D)
- HLA-DRB1 (major histocompatibility complex, class II, DR beta 1)
- OLIG3 (oligodendrocyte transcription factor 3)
- TNF (tumor necrosis factor)
- PTPN22 (protein tyrosine phosphatase non-receptor type 22)
- MBL2 (mannose binding lectin 2)
- TRAF1 (TNF receptor associated factor 1)
